Gene set: ANTIVIRAL AGENT
Species: Homo sapiens
Database: Harmonizome dataset DGIdb Drug Targets 2026
Link: https://dgidb.org/results?searchType=drug&searchTerms=ANTIVIRAL AGENT
Set type: drug
Association: protein-drug associations by data aggregation and curation
Measurement: association by data aggregation

Genes (9):
GZMA, KRT18, ENOSF1, IL18, CD4, LDLR, ABCC4, PRL, PTGS1
